# anthracosis

Organism: Rattus norvegicus
Source: Rat Genome Database disease ontology annotations
Evidence codes: ISO sequence orthology

A pneumoconiosis that is characterized by deposition of carbon or coal dust in the lung parenchyma leading to the formation of black nodules and emphysema.

Genes annotated directly (7):
- Il1rn (interleukin 1 receptor antagonist): ISO from CTD PMID:20005085
- Atp1a4 (ATPase Na+/K+ transporting subunit alpha 4): ISO from CTD PMID:29394417
- Flacc1 (flagellum associated containing coiled-coil domains 1): ISO from CTD PMID:29394417
- Il1b (interleukin 1 beta): ISO from CTD PMID:20005085
- Tnf (tumor necrosis factor): ISO from CTD PMID:20005085
- Il1a (interleukin 1 alpha): ISO from CTD PMID:20005085
- Rbm26 (RNA binding motif protein 26): ISO from CTD PMID:29394417

Identifier: DOID:10327
Synonyms: anthracoses; black lung; black lung disease; black lung diseases; Black Lungs; Coal Miner's Lung
Parent terms: is a pneumoconiosis
